GO term: positive regulation of inhibitory postsynaptic potential
Species: Caenorhabditis elegans
Database: Gene Ontology annotations
Description: Any process that activates or increases the frequency, rate or extent of inhibitory postsynaptic potential (IPSP). IPSP is a temporary decrease in postsynaptic membrane potential due to the flow of negatively charged ions into the postsynaptic cell. The flow of ions that causes an IPSP is an inhibitory postsynaptic current (IPSC) and makes it more difficult for the neuron to fire an action potential.
Identifier: GO:0097151
Synonyms: positive regulation of inhibitory post-synaptic membrane potential; positive regulation of IPSP
Parent terms: is a positive regulation of nervous system process; is a modulation of inhibitory postsynaptic potential
Regulates: positively regulates inhibitory postsynaptic potential
Aspect: biological process
Evidence codes: IMP mutant phenotype

Genes annotated directly (1):
- mec-15 (F-box/WD repeat-containing protein mec-15): involved in, IMP PMID:23527112
